hsa-miR-337-5p
Homo sapiens, Harmonizome dataset TargetScan Predicted Nonconserved microRNA Targets

Link: http://www.targetscan.org/cgi-bin/targetscan/vert_70/targetscan.cgi?mirg=hsa-miR-337-5p
Set type: microRNA
Association: target gene-microRNA associations predicted using nonconserved miRNA seed sequences
Measurement: association by computational motif search

Genes (47):
ZNF85 PDIA6 TUBAL3 SREK1IP1 NFKBIE ZNF195 NMD3 AGBL5 MTMR1 THAP3 EOLA1 UBE2K ZNF197 PNPO LAMTOR3 TOP6BL SFTPA2 BMAL1 PRKAG3 PARD3 TSPAN11 OPA3 DLG1 CPEB2 KIF16B
SHISA6 ZNF780A SRRM3 SESN3 B3GALNT1 POF1B TIA1 CACYBP ERAP1 HDAC9 ANK1 CUL4B PPP2R1B SUGP2 ZNF501 DHX33 APBA1 NCK2 MED23 NRBP2 CETN2 TMEM52B
